Organism: Homo sapiens
Source: Harmonizome dataset Reactome Pathways 2024
Set type: pathway
Association: protein-pathway associations from curated pathways
Measurement: association by literature curation

Genes (611):
DOCK6, IRF1, PPP2R5E, KIF20A, PIK3R1, HABP4, KLC2, SERPIND1, CABLES1, ABCC4, QSOX1, TREM1, GATA2, KNG1, BCAR1, S100A10, NOS2, TUBA4A, GPC1, LY6G6F, ATP1B1, MAGED2, GTPBP2, DGKD, RAPGEF4,
LRP8, SYK, GP1BA, SIRPA, KIF4A, PAFAH2, PIK3CG, ORM2, ACTN2, ATP2A2, MGLL, PRKCH, KIF3C, ANXA5, FCAMR, F11, TUBB8B, JAK2, CAPZA1, SERPINB6, AKAP10, PLEK, SLC16A3, KIF1C, GNG7,
CD63, KIF2A, DAGLB, KIF15, SRGN, GNG13, ABL1, JAML, FGR, ADAMTS13, GP1BB, SDC4, PRKCB, ITGA4, RAB5A, VAV2, ITGAV, APOB, P2RX3, SPARC, MAPK14, RAD51B, RASGRP2, CD44, RBSN,
IGH, HBG1, BSG, KIFC1, GRB14, PPP2R1B, SLC8A3, GNG11, ATP2A3, DGKK, ALDOA, THBS1, ITPR1, ATP1B3, GNAT3, ADRA2A, CENPE, DGKA, GP5, RHOG, MMP1, GNB3, F9, ITGAL, F5,
KIF21B, WEE1, ITGB3, KCNMB4, TEK, ANGPT4, KIF16B, GNAI1, KCNMA1, GNGT2, SLC7A11, DOCK4, CAPZA2, ACTN1, PRKAR2B, DOCK2, MPL, DOCK9, IRF2, SDC2, GATA6, TRPC3, TNFRSF10D, FERMT3, ITGA10,
CD84, EGF, SLC3A2, ITIH4, ITGA6, EHD2, PSG7, YWHAZ, PDE10A, GATA5, IGF1, DGKB, KIF27, FGA, GYPA, PRKAR1B, PPP2CA, PIK3R6, ORAI2, MICAL1, IFNA17, ATP1B2, F2RL3, MAFF, ITGB1,
KRAS, PLCG2, CYB5R1, ABHD12, KIF9, LCP2, KLC1, F2R, RAP1B, PRKG1, IGF2, KIF22, HGF, PDGFB, HDAC2, SLC7A7, SRC, GATA4, PROC, F2RL2, PF4, DGKE, F8, KIFAP3, SLC8A1,
CEACAM5, SOS1, RHOA, RAPGEF3, ALB, ENDOD1, PSG3, CD47, PHF21A, GNAI2, ITGA5, MAPK3, CAV1, PPP2R5A, RARRES2, KIF2B, VTI1B, TUBA3E, CLEC3B, GUCY1A2, PDE11A, VEGFD, ZFPM2, SERPINE2, VPREB1,
HRG, IFNA7, CABLES2, FN1, PROCR, NRAS, AAMP, PRKCZ, APOOL, KIF18A, TUBA8, IFNA16, TBXA2R, PHACTR2, ITPR2, KIF6, DAGLA, CXADR, PDE9A, PDPN, KIF3A, GLG1, GNB2, APLP2, SPN,
RAB27B, GAS6, PPP2R5D, NOS3, RACGAP1, ITPK1, PRKACA, LEFTY2, SERPINA3, GNG10, GNGT1, JAM2, KIF26A, STIM1, TUBA1C, ESAM, LGALS3BP, SYTL4, PRTN3, P2RX6, IRAG1, ADRA2C, TMX3, PDGFA, PCDH7,
DGKG, PRKCE, L1CAM, KIF1B, PDE2A, SELENOP, TEX264, PPP2R5C, STXBP3, GUCY1A1, KIF26B, CARMIL1, ATP2B3, SIN3A, MAFG, VAV3, IFNA2, PTPN6, SRI, LYN, GYPB, FYN, JAM3, KCNMB1, PDE5A,
IGL, ITGB2, KIF3B, RASGRP1, GNG5, PIK3R3, SELPLG, SERPINA1, EPCAM, P2RX1, VAV1, CHID1, VPS45, A2M, DOCK7, DGKQ, KIF11, SERPINA4, CD36, PSG4, SERPINA5, TTN, PSG2, SERPING1, FGG,
CRK, PRKCD, PPP2R1A, WDR1, P2RY12, MFN2, TGFB1, PDPK1, CD58, KIF25, RAC1, THBD, VEGFA, MIF, ATP2B2, GNG2, TUBB8, SLC16A1, SPP2, DGKI, ACTN4, BRPF3, PIK3R2, MYB, PICK1,
PLG, ABHD6, COL1A1, TIMP1, P2RX5, TMSB4X, HMG20B, KIF2C, MANF, CD99L2, MMRN1, F13A1, CBX5, SLC16A8, TUBB6, RAD51C, KIF23, TGFB3, DGKZ, CTSW, SH2B3, ARRB1, PROS1, CLU, ITGA2,
TOR4A, IFNB1, TUBB2A, PSG8, AKT1, PRKAR1A, ITIH3, CALU, KCNMB2, TFPI, DOCK8, CD2, SELE, GNAI3, KIF1A, ISLR, HBB, KIF5C, AK3, APOA1, OLR1, CDC42, NHLRC2, DOCK3, KIF5A,
OLA1, KLKB1, PPP2CB, GNA11, CFD, SERPINC1, GNG12, PIK3CB, LCK, SHC1, PSG11, PIK3CA, FLNA, SLC8A2, IGLL1, RHOB, KIF21A, IFNA4, PDE1B, NFE2, SERPINE1, THPO, PLAU, P2RX7, CD177,
GATA3, CAPZB, TUBAL3, CEACAM1, ITPR3, TUBB4B, SELP, DOCK5, AHSG, DOCK10, HBD, PPIA, PLA2G4A, VEGFB, CAP1, CEACAM3, TF, ARRB2, GNAS, SLC7A5, P2RX4, HRAS, TUBB2B, ITGA1, TGFB2,
GRB2, SH2B1, PLAUR, IFNA1, AKAP1, CSK, CD99, PSG1, GATA1, PTPN11, TSPAN7, LHFPL2, FCER1G, PRKCA, C1QBP, PFN1, EHD3, P2RY1, ITGA2B, ITGAX, GNAQ, CD48, SDC3, ZFPM1, LOC102723407,
VPREB3, STXBP2, F7, TNFRSF10A, GUCY1B1, PRKACB, TUBA1B, IFNA10, VCL, GNB4, P2RX2, SH2B2, VWF, TUBA3C, APBB1IP, GNA12, ORAI1, ACTB, HBG2, TUBB3, PRKCG, KIF12, FGB, CEACAM8, IFNA8,
GNG4, CALM1, GNA13, F11R, SLC7A9, PPP2R5B, H3C15, SELL, RAC2, PTPN1, TP53, CEACAM6, GNA14, IGLL5, TIMP3, PTK2, MERTK, ATP2B4, APP, TNFRSF10B, CDK2, F12, TUBB4A, SERPINF2, SLC7A8,
TUBA4B, PRKAR2A, TAGLN2, ADRA2B, HSPA5, TRPC6, KIFC2, SLC7A10, PCYOX1L, PSG5, HDAC1, DOCK11, HBE1, COL1A2, JMJD1C, TUBA1A, CD9, CLEC1B, VEGFC, FAM3C, PPBP, KLC3, KIF4B, PSG6, GNB1,
PSAP, DGKH, PLAT, MAFK, H3C8, RAP1A, MAPK1, KLC4, PRKACG, MFN1, LAMP2, CFL1, H3-3A, IFNA5, KIF5B, PPIL2, GRB7, TLN1, GNG3, KIF13B, IFNA14, PIK3R5, F10, APOH, ANGPT1,
LAT, CYRIB, PRKG2, CD74, SLC7A6, GP6, ANXA2, SCCPDH, SIRPG, ITGAM, ANGPT2, ATP2A1, PRKCQ, PSG9, SERPINB2, CDC37L1, STX4, PDE1A, SDC1, MAG, IFNA6, GYPC, CD109, F2, INPP5D,
PECAM1, CD244, PTGIR, YES1, F13B, KIF20B, DOK2, ATP2B1, PRCP, IFNA21, JCHAIN, NOS1, A1BG, TUBB1, KIF19, GNB5, EHD1, KIF18B, CDK5, SOD1, KCNMB3, PF4V1, GNA15, RCOR1, TRPC7,
DOCK1, GP9, GNG8, SCG3, KDM1A, ORM1, PLCG1, SERPINB8, ITGA3, RAF1, ECM1

Gene set: Hemostasis
The stopping of bleeding (loss of body fluid) or the arrest of the circulation to an organ or part. (Gene Ontology, GO_0007599)
Link: https://reactome.org/PathwayBrowser/#/R-HSA-109582
